lethal congenital contracture syndrome 1
Xenopus laevis, Alliance of Genome Resources disease annotations

A lethal congenital contracture syndrome that has material basis in homozygous or compound heterozygous mutation in the mRNA export mediator the GLE1 gene on chromosome 9q34.

Identifier: DOID:0060559
Synonyms: LCCS; LCCS1; lethal autosomal recessive syndrome of multiple congenital contractures; LETHAL CONGENITAL CONTRACTURAL SYNDROME FINNISH TYPE; multiple contracture syndrome, Finnish type
Parent terms: is a lethal congenital contracture syndrome
Evidence codes: IEA electronic annotation

Associated genes (1):
- gle1.L (GLE1, RNA export mediator L homeolog): implicated via orthology, IEA based on GLE1 (Hsa)
